Organism: Rattus norvegicus
Source: Rat Genome Database Pathway Ontology annotations
Evidence codes: IAGP association of genotype and phenotype; IEA electronic annotation; IMP mutant phenotype

Genes annotated directly (3):
- Dgat1 (diacylglycerol O-acyltransferase 1): IEA PMID:12193544
- Srebf1 (sterol regulatory element binding transcription factor 1): IMP PMID:16772326
- Lepr (leptin receptor): IAGP PMID:16772326

Pathway: triacylglycerol metabolic pathway
Those metabolic reactions involved in the synthesis, utilization and/or degradation of triacylglycerols - esters of glycerols with three fatty acid molecules. Triglycerides are the common form of transport and storage of fatty acids. Esters with one or two fatty acid molecules are metabolic intermediates present in small amounts.
Identifier: PW:0000153
Parent terms: is a glycerolipid metabolic pathway
